# absent Schwann cell precursors

Organism: Mus musculus
Source: Mouse Genome Informatics, Mammalian Phenotype annotations of single-gene genotypes

missing progenitors of cells that sheath the axons of the peripheral nervous system

Genes whose perturbation gives this phenotype (1):
- Erbb3 (erb-b2 receptor tyrosine kinase 3): Erbb3<tm1Cbm>/Erbb3<tm1Cbm> PMID:9338783; Erbb3<tm2Cbm>/Erbb3<tm2Cbm> PMID:9338783

Identifier: MP:0001109
Synonyms: absence of Schwann cell precursors
Parent terms: is a decreased Schwann cell precursor number
